ZBTB20 (Homo sapiens): relations recorded in curated interaction databases

ZBTB20 interacts with ANLN (IntAct/BioGRID) [PMID 26496610]; BORCS8 (BioGRID) [PMID 33961781]; CDC37 (IntAct) [PMID 22939624]; CHD7 (BioGRID) [PMID 21532573]; CLASRP (BioGRID) [PMID 33961781]; CST11 (BioGRID) [PMID 33961781]; DACT2 (BioGRID) [PMID 33961781]; DDA1 (BioGRID) [PMID 37689310]; DNAJB8 (BioGRID) [PMID 33961781]; ELAVL1 (BioGRID) [PMID 19322201]; FLNA (IntAct/BioGRID) [PMID 26496610]; FOXF2 (BioGRID) [PMID 33961781]; H4C1 (BioGRID) [PMID 30804502]; H4C11 (BioGRID) [PMID 30804502]; H4C12 (BioGRID) [PMID 30804502]; H4C13 (BioGRID) [PMID 30804502]; H4C14 (BioGRID) [PMID 30804502]; H4C15 (BioGRID) [PMID 30804502]; H4C16 (BioGRID) [PMID 30804502]; H4C2 (BioGRID) [PMID 30804502]; H4C3 (BioGRID) [PMID 30804502]; H4C4 (BioGRID) [PMID 30804502]; H4C5 (BioGRID) [PMID 30804502]; H4C6 (BioGRID) [PMID 30804502]; H4C8 (BioGRID) [PMID 30804502].
ZBTB20 interacts with H4C9 (BioGRID) [PMID 30804502]; HNF1A (BIND) [PMID 14988562]; HNRNPL (BioGRID) [PMID 28611215]; HSP90AA1 (BioGRID) [PMID 22939624]; HSP90AB1 (IntAct) [PMID 22939624]; HSPB8 (BioGRID) [PMID 33961781]; INKA1 (BioGRID) [PMID 33961781]; IQGAP1 (IntAct/BioGRID) [PMID 26496610]; LIMA1 (IntAct/BioGRID) [PMID 26496610]; MBD3L1 (BioGRID) [PMID 33961781]; MECOM (BioGRID) [PMID 33961781]; MYH9 (IntAct/BioGRID) [PMID 26496610]; MYO19 (IntAct/BioGRID) [PMID 26496610]; NR3C1 (IntAct/BioGRID) [PMID 20211142]; PPARG (IntAct/BioGRID) [PMID 20211142]; RBBP4 (BioGRID) [PMID 37689310]; SENP3 (BioGRID) [PMID 33961781]; SYNPO (IntAct/BioGRID) [PMID 26496610]; SYT11 (BioGRID) [PMID 33961781]; TEAD2 (BioGRID) [PMID 33961781]; TFPT (BioGRID) [PMID 33961781]; TRNAU1AP (BioGRID) [PMID 33961781]; TWIST2 (BioGRID) [PMID 33961781]; VIRMA (BioGRID) [PMID 29507755].